GO term: protein ADP-ribosyltransferase-substrate adaptor activity
Species: Gallus gallus
Database: Gene Ontology annotations
Description: An enzyme-substrate adaptor that bings together a protein ADP-ribosyl transferase and its substrate.
Identifier: GO:0140768
Parent terms: is a enzyme-substrate adaptor activity
Aspect: molecular function
Evidence codes: IEA electronic annotation

Genes annotated directly (3):
- DTX3L (deltex E3 ubiquitin ligase 3L): enables, IEA
- HPF1 (histone PARylation factor 1): enables, IEA
- NMNAT2 (nicotinamide nucleotide adenylyltransferase 2): enables, IEA
